# mitochondrial calcium ion transmembrane transport

Organism: Danio rerio
Source: ZFIN single-gene phenotypes, by affected structure or process
Aspect: biological process

The process in which a calcium ion (Ca2+) is transported across a mitochondrial membrane, into or out of the mitochondrion.

Genes whose perturbation gives this phenotype (2):
- cox7a1 (cytochrome c oxidase subunit 7A1): (decreased process quality) cox7a1<brn6/brn6> ZDB-PUB-240505-3
- bcl2l16 (BCL2 like 16): (disrupted) WT + MO1-bcl2l16 + MO4-tp53 ZDB-PUB-130903-36

Further genes annotated to more specific terms (2):
- mcu (mitochondrial calcium uniporter)
- pink1 (PTEN induced kinase 1)

Identifier: GO:0006851
Synonyms: mitochondrial calcium transport
Parent terms: is a calcium ion transmembrane transport
Child terms with annotated genes: calcium import into the mitochondrion (2)
